Organism: Homo sapiens
Source: Rat Genome Database disease ontology annotations
Evidence codes: IAGP association of genotype and phenotype

Genes annotated directly (1):
- TRIP13 (thyroid hormone receptor interactor 13): IAGP from ClinVar; IAGP from OMIM; IAGP from ClinVar PMID:25741868; 2 more

Disease: oocyte/zygote/embryo maturation arrest 9
An oocyte/zygote/embryo maturation arrest that is characterized by female infertility due to oocyte meiotic arrest at metaphase 1 and abnormal zygotic cleavage that has material basis in homozygous or compound heterozygous mutation in the TRIP13 gene on chromosome 5p15.33.
Identifier: DOID:0061311
Synonyms: oocyte maturation defect 9; OOMD9; OZEMA9
Parent terms: is a autosomal recessive disease; is a oocyte/zygote/embryo maturation arrest; is a Female Infertility
